Organism: Drosophila melanogaster
Source: Alliance of Genome Resources disease annotations
Evidence codes: IEA electronic annotation

Associated genes (1):
- slo (slowpoke): implicated via orthology, IEA based on KCNU1 (Hsa)

Disease: spermatogenic failure 79
A spermatogenic failure characterized by an abnormal acrosome reaction and impaired membrane potential after capacitation that has material basis in homozygous mutation in the KCNU1 gene on chromosome 8p11.23.
Identifier: DOID:0070578
Synonyms: SPGF79
Parent terms: is a autosomal recessive disease; is a spermatogenic failure
